Organism: Homo sapiens
Source: Enrichr library Virus-Host PPI P-HIPSTer 2020
Set type: human proteins that interact, or are predicted to interact, with a virus or viral protein
Resource: http://phipster.org/

Genes (45):
- VARS1 (valyl-tRNA synthetase 1)
- ATM (ATM serine/threonine kinase)
- SRC (SRC proto-oncogene, non-receptor tyrosine kinase)
- RBL2 (RB transcriptional corepressor like 2)
- AP1G2 (adaptor related protein complex 1 subunit gamma 2)
- AP2B1 (adaptor related protein complex 2 subunit beta 1)
- CDK2 (cyclin dependent kinase 2)
- BAG3 (BAG cochaperone 3)
- SYVN1 (synoviolin 1)
- GRB2 (growth factor receptor bound protein 2)
- AP1G1 (adaptor related protein complex 1 subunit gamma 1)
- SUMO2 (small ubiquitin like modifier 2)
- APP (amyloid beta precursor protein)
- AP1B1 (adaptor related protein complex 1 subunit beta 1)
- STAT1 (signal transducer and activator of transcription 1)
- YWHAE (tyrosine 3-monooxygenase/tryptophan 5-monooxygenase activation protein epsilon)
- AP2A2 (adaptor related protein complex 2 subunit alpha 2)
- FN1 (fibronectin 1)
- YWHAG (tyrosine 3-monooxygenase/tryptophan 5-monooxygenase activation protein gamma)
- RBL1 (RB transcriptional corepressor like 1)
- U2AF2 (U2 small nuclear RNA auxiliary factor 2)
- GGA1 (golgi associated, gamma adaptin ear containing, ARF binding protein 1)
- TP53 (tumor protein p53)
- YWHAQ (tyrosine 3-monooxygenase/tryptophan 5-monooxygenase activation protein theta)
- BRCA1 (BRCA1 DNA repair associated)
- TRIB3 (tribbles pseudokinase 3)
- GGA2 (golgi associated, gamma adaptin ear containing, ARF binding protein 2)
- HSP90AA1 (heat shock protein 90 alpha family class A member 1)
- GGA3 (golgi associated, gamma adaptin ear containing, ARF binding protein 3)
- NPM1 (nucleophosmin 1)
- EGFR (epidermal growth factor receptor)
- YWHAB (tyrosine 3-monooxygenase/tryptophan 5-monooxygenase activation protein beta)
- SFN (stratifin)
- YWHAH (tyrosine 3-monooxygenase/tryptophan 5-monooxygenase activation protein eta)
- CUL1 (cullin 1)
- CD8A (CD8 subunit alpha)
- ELAVL1 (ELAV like RNA binding protein 1)
- GSK3B (glycogen synthase kinase 3 beta)
- CSNK2A1 (casein kinase 2 alpha 1)
- AP2A1 (adaptor related protein complex 2 subunit alpha 1)
- SQSTM1 (sequestosome 1)
- YWHAZ (tyrosine 3-monooxygenase/tryptophan 5-monooxygenase activation protein zeta)
- STAT3 (signal transducer and activator of transcription 3)
- RB1 (RB transcriptional corepressor 1)
- EP300 (EP300 lysine acetyltransferase)

Set: Ross River virus nsP4 protein
